hyperosmotic stress resistance: decreased (sucrose) (part 2 of 2)
Saccharomyces cerevisiae S288C, Saccharomyces Genome Database phenotype annotations

Parent terms: is a hyperosmotic stress resistance: decreased

Genes whose perturbation gives this phenotype, continued:
- RAD50: null, homozygous diploid, systematic mutation set, high-sucrose sensitive: cell density < 50% of wild-type PMID:16487347
- ERG28: null, homozygous diploid, systematic mutation set, high-sucrose sensitive: cell density < 50% of wild-type PMID:16487347
- SIT4: null, homozygous diploid, systematic mutation set, high-sucrose sensitive: cell density < 50% of wild-type PMID:16487347
- TAF14 (TATA-binding protein-associated factor TAF14): null, homozygous diploid, systematic mutation set, high-sucrose sensitive: cell density < 50% of wild-type PMID:16487347
- ZUO1: null, homozygous diploid, systematic mutation set, high-sucrose sensitive: cell density < 50% of wild-type PMID:16487347
- RPA49: null, homozygous diploid, systematic mutation set, high-sucrose sensitive: cell density < 50% of wild-type PMID:16487347
- YNL296W: null, homozygous diploid, systematic mutation set, high-sucrose sensitive: cell density < 50% of wild-type PMID:16487347
- ADE12 (adenylosuccinate synthase): null, homozygous diploid, systematic mutation set, high-sucrose sensitive: cell density < 50% of wild-type PMID:16487347
- RSA1: null, homozygous diploid, systematic mutation set, high-sucrose sensitive: cell density < 50% of wild-type PMID:16487347
- TGS1: null, homozygous diploid, systematic mutation set, high-sucrose sensitive: cell density < 50% of wild-type PMID:16487347
- EAF1: null, homozygous diploid, systematic mutation set, high-sucrose sensitive: cell density < 50% of wild-type PMID:16487347
- BUD28: null, homozygous diploid, systematic mutation set, high-sucrose sensitive: cell density < 50% of wild-type PMID:16487347
- YNL228W: null, homozygous diploid, systematic mutation set, high-sucrose sensitive: cell density < 50% of wild-type PMID:16487347
- NUP84: null, homozygous diploid, systematic mutation set, high-sucrose sensitive: cell density < 50% of wild-type PMID:16487347
- PHO80: null, homozygous diploid, systematic mutation set, high-sucrose sensitive: cell density < 50% of wild-type PMID:16487347
- RPL39: null, homozygous diploid, systematic mutation set, high-sucrose sensitive: cell density < 50% of wild-type PMID:16487347
- YML009C-A: null, homozygous diploid, systematic mutation set, high-sucrose sensitive: cell density < 50% of wild-type PMID:16487347
- VMA21: null, homozygous diploid, systematic mutation set, high-sucrose sensitive: cell density < 50% of wild-type PMID:16487347
- TPD3: null, homozygous diploid, systematic mutation set, high-sucrose sensitive: cell density < 50% of wild-type PMID:16487347
- MNN10: null, homozygous diploid, systematic mutation set, high-sucrose sensitive: cell density < 50% of wild-type PMID:16487347
- NPL3: null, homozygous diploid, systematic mutation set, high-sucrose sensitive: cell density < 50% of wild-type PMID:16487347
- ATG17: null, homozygous diploid, systematic mutation set, high-sucrose sensitive: cell density < 50% of wild-type PMID:16487347
- VPS65: null, homozygous diploid, systematic mutation set, high-sucrose sensitive: cell density < 50% of wild-type PMID:16487347
- SEC66: null, homozygous diploid, systematic mutation set, high-sucrose sensitive: cell density < 50% of wild-type PMID:16487347
- CTF4: null, homozygous diploid, systematic mutation set, high-sucrose sensitive: cell density < 50% of wild-type PMID:16487347
- CYK3 (Cyk3p): null, homozygous diploid, systematic mutation set, high-sucrose sensitive: cell density < 50% of wild-type PMID:16487347
- MHR1: null, homozygous diploid, systematic mutation set, high-sucrose sensitive: cell density < 50% of wild-type PMID:16487347
- MDM31: null, homozygous diploid, systematic mutation set, high-sucrose sensitive: cell density < 50% of wild-type PMID:16487347
- MRP51: null, homozygous diploid, systematic mutation set, high-sucrose sensitive: cell density < 50% of wild-type PMID:16487347
- OPI9 (Dubious open reading frame; unlikely to encode a functional protein, based on available experimental and comparative sequence data; partially overlaps the verified ORF VRP1/YLR337C): null, homozygous diploid, systematic mutation set, high-sucrose sensitive: cell density < 50% of wild-type PMID:16487347
- FYV5: null, homozygous diploid, systematic mutation set, high-sucrose sensitive: cell density < 50% of wild-type PMID:16487347
- ARP5: null, homozygous diploid, systematic mutation set, high-sucrose sensitive: cell density < 50% of wild-type PMID:16487347
- PMR1: null, homozygous diploid, systematic mutation set, high-sucrose sensitive: cell density < 50% of wild-type PMID:16487347
- RPL13B: null, homozygous diploid, systematic mutation set, high-sucrose sensitive: cell density < 50% of wild-type PMID:16487347
- BUB1: null, homozygous diploid, systematic mutation set, high-sucrose sensitive: cell density < 50% of wild-type PMID:16487347
- SLM6: null, homozygous diploid, systematic mutation set, high-sucrose sensitive: cell density < 50% of wild-type PMID:16487347
- YML009W-B: null, homozygous diploid, systematic mutation set, high-sucrose sensitive: cell density < 50% of wild-type PMID:16487347
- HPR1: null, homozygous diploid, systematic mutation set, high-sucrose sensitive: cell density < 50% of wild-type PMID:16487347
- DIA2 (DNA-binding SCF ubiquitin ligase subunit DIA2): null, homozygous diploid, systematic mutation set, high-sucrose sensitive: cell density < 50% of wild-type PMID:16487347
- BDF1: null, homozygous diploid, systematic mutation set, high-sucrose sensitive: cell density < 50% of wild-type PMID:16487347
- RAI1: null, homozygous diploid, systematic mutation set, high-sucrose sensitive: cell density < 50% of wild-type PMID:16487347
- FYV12: null, homozygous diploid, systematic mutation set, high-sucrose sensitive: cell density < 50% of wild-type PMID:16487347
- ADE8: null, homozygous diploid, systematic mutation set, high-sucrose sensitive: cell density < 50% of wild-type PMID:16487347
- RPS21B: null, homozygous diploid, systematic mutation set, high-sucrose sensitive: cell density < 50% of wild-type PMID:16487347
- PRO1: null, homozygous diploid, systematic mutation set, high-sucrose sensitive: cell density < 50% of wild-type PMID:16487347
- HOG1: null, classical genetics PMID:8196651; null, homozygous diploid, systematic mutation set, high-sucrose sensitive: cell density < 50% of wild-type PMID:16487347
- DOC1: null, homozygous diploid, systematic mutation set, high-sucrose sensitive: cell density < 50% of wild-type PMID:16487347
- YOR331C: null, homozygous diploid, systematic mutation set, high-sucrose sensitive: cell density < 50% of wild-type PMID:16487347
- MRPS35: null, homozygous diploid, systematic mutation set, high-sucrose sensitive: cell density < 50% of wild-type PMID:16487347
- DBP7: null, homozygous diploid, systematic mutation set, high-sucrose sensitive: cell density < 50% of wild-type PMID:16487347
- YDL023C: null, homozygous diploid, systematic mutation set, high-sucrose sensitive: cell density < 50% of wild-type PMID:16487347
- SNT309: null, homozygous diploid, systematic mutation set, high-sucrose sensitive: cell density < 50% of wild-type PMID:16487347
- YVH1: null, homozygous diploid, systematic mutation set, high-sucrose sensitive: cell density < 50% of wild-type PMID:16487347
- RPP1A (ribosomal protein P1 RPP1A): null, homozygous diploid, systematic mutation set, high-sucrose sensitive: cell density < 50% of wild-type PMID:16487347
- SOV1: null, homozygous diploid, systematic mutation set, high-sucrose sensitive: cell density < 50% of wild-type PMID:16487347
- SRB5: null, homozygous diploid, systematic mutation set, high-sucrose sensitive: cell density < 50% of wild-type PMID:16487347
- FYV1 (Dubious open reading frame; unlikely to encode a functional protein, based on available experimental and comparative sequence data; not conserved in closely related Saccharomyces species; mutation decreases survival upon exposure to K1 killer toxin): null, homozygous diploid, systematic mutation set, high-sucrose sensitive: cell density < 50% of wild-type PMID:16487347
- SOH1: null, homozygous diploid, systematic mutation set, high-sucrose sensitive: cell density < 50% of wild-type PMID:16487347
- HMO1: null, homozygous diploid, systematic mutation set, high-sucrose sensitive: cell density < 50% of wild-type PMID:16487347
- PLC1 (phosphatidylinositol phospholipase C): null, homozygous diploid, systematic mutation set, high-sucrose sensitive: cell density < 50% of wild-type PMID:16487347
- SNF5 (Snf5p): null, homozygous diploid, systematic mutation set, high-sucrose sensitive: cell density < 50% of wild-type PMID:16487347
- VPS75: null, homozygous diploid, systematic mutation set, high-sucrose sensitive: cell density < 50% of wild-type PMID:16487347
- MBP1: null, homozygous diploid, systematic mutation set, high-sucrose sensitive: cell density < 50% of wild-type PMID:16487347
- PBS2: null, homozygous diploid, systematic mutation set, high-sucrose sensitive: cell density < 50% of wild-type PMID:16487347
- FYV4: null, homozygous diploid, systematic mutation set, high-sucrose sensitive: cell density < 50% of wild-type PMID:16487347
- YGR160W: null, homozygous diploid, systematic mutation set, high-sucrose sensitive: cell density < 50% of wild-type PMID:16487347
- ADE6: null, homozygous diploid, systematic mutation set, high-sucrose sensitive: cell density < 50% of wild-type PMID:16487347
- ISA1: null, homozygous diploid, systematic mutation set, high-sucrose sensitive: cell density < 50% of wild-type PMID:16487347
- FKS1: null, homozygous diploid, systematic mutation set, high-sucrose sensitive: cell density < 50% of wild-type PMID:16487347
- MED2: null, homozygous diploid, systematic mutation set, high-sucrose sensitive: cell density < 50% of wild-type PMID:16487347
- SSQ1: null, homozygous diploid, systematic mutation set, high-sucrose sensitive: cell density < 50% of wild-type PMID:16487347
- YPK1: null, homozygous diploid, systematic mutation set, high-sucrose sensitive: cell density < 50% of wild-type PMID:16487347
- PUL4: null, homozygous diploid, systematic mutation set, high-sucrose sensitive: cell density < 50% of wild-type PMID:16487347
- ATP15: null, homozygous diploid, systematic mutation set, high-sucrose sensitive: cell density < 50% of wild-type PMID:16487347
- VPS16: null, homozygous diploid, systematic mutation set, high-sucrose sensitive: cell density < 50% of wild-type PMID:16487347
- BUD20: null, homozygous diploid, systematic mutation set, high-sucrose sensitive: cell density < 50% of wild-type PMID:16487347
- HIT1: null, homozygous diploid, systematic mutation set, high-sucrose sensitive: cell density < 50% of wild-type PMID:16487347
- RPL13A: null, homozygous diploid, systematic mutation set, high-sucrose sensitive: cell density < 50% of wild-type PMID:16487347
- PIH1 (Pih1p): null, homozygous diploid, systematic mutation set, high-sucrose sensitive: cell density < 50% of wild-type PMID:16487347
- SGO1: null, homozygous diploid, systematic mutation set, high-sucrose sensitive: cell density < 50% of wild-type PMID:16487347
- CTF18: null, homozygous diploid, systematic mutation set, high-sucrose sensitive: cell density < 50% of wild-type PMID:16487347
- NUP120: null, homozygous diploid, systematic mutation set, high-sucrose sensitive: cell density < 50% of wild-type PMID:16487347
- SAC3: null, homozygous diploid, systematic mutation set, high-sucrose sensitive: cell density < 50% of wild-type PMID:16487347
- XRN1: null, homozygous diploid, systematic mutation set, high-sucrose sensitive: cell density < 50% of wild-type PMID:16487347
- ISA2: null, homozygous diploid, systematic mutation set, high-sucrose sensitive: cell density < 50% of wild-type PMID:16487347
- RPS17A: null, homozygous diploid, systematic mutation set, high-sucrose sensitive: cell density < 50% of wild-type PMID:16487347
- VMA6: null, homozygous diploid, systematic mutation set, high-sucrose sensitive: cell density < 50% of wild-type PMID:16487347
- RPS18A (40S ribosomal protein uS13 RPS18A): null, homozygous diploid, systematic mutation set, high-sucrose sensitive: cell density < 50% of wild-type PMID:16487347
- OPI11: null, homozygous diploid, systematic mutation set, high-sucrose sensitive: cell density < 50% of wild-type PMID:16487347
- RPS23B: null, homozygous diploid, systematic mutation set, high-sucrose sensitive: cell density < 50% of wild-type PMID:16487347
- HMI1: null, homozygous diploid, systematic mutation set, high-sucrose sensitive: cell density < 50% of wild-type PMID:16487347
- POS5: null, homozygous diploid, systematic mutation set, high-sucrose sensitive: cell density < 50% of wild-type PMID:16487347
- MRPL27: null, homozygous diploid, systematic mutation set, high-sucrose sensitive: cell density < 50% of wild-type PMID:16487347
- CTK1: null, homozygous diploid, systematic mutation set, high-sucrose sensitive: cell density < 50% of wild-type PMID:16487347
- MRM1: null, homozygous diploid, systematic mutation set, high-sucrose sensitive: cell density < 50% of wild-type PMID:16487347
- RTT109: null, homozygous diploid, systematic mutation set, high-sucrose sensitive: cell density < 50% of wild-type PMID:16487347
- CGI121: null, homozygous diploid, systematic mutation set, high-sucrose sensitive: cell density < 50% of wild-type PMID:16487347
- BEM1: null, homozygous diploid, systematic mutation set, high-sucrose sensitive: cell density < 50% of wild-type PMID:16487347
- TMA23: null, homozygous diploid, systematic mutation set, high-sucrose sensitive: cell density < 50% of wild-type PMID:16487347
- MSW1: null, homozygous diploid, systematic mutation set, high-sucrose sensitive: cell density < 50% of wild-type PMID:16487347
- GLY1: null, homozygous diploid, systematic mutation set, high-sucrose sensitive: cell density < 50% of wild-type PMID:16487347
- CHC1 (clathrin heavy chain): null, homozygous diploid, systematic mutation set, high-sucrose sensitive: cell density < 50% of wild-type PMID:16487347
- ANP1: null, homozygous diploid, systematic mutation set, high-sucrose sensitive: cell density < 50% of wild-type PMID:16487347
- VRP1: null, homozygous diploid, systematic mutation set, high-sucrose sensitive: cell density < 50% of wild-type PMID:16487347
- YLR184W: null, homozygous diploid, systematic mutation set, high-sucrose sensitive: cell density < 50% of wild-type PMID:16487347
- YGL218W: null, homozygous diploid, systematic mutation set, high-sucrose sensitive: cell density < 50% of wild-type PMID:16487347
- MMS22: null, homozygous diploid, systematic mutation set, high-sucrose sensitive: cell density < 50% of wild-type PMID:16487347
- SLX5: null, homozygous diploid, systematic mutation set, high-sucrose sensitive: cell density < 50% of wild-type PMID:16487347
- IWR1: null, homozygous diploid, systematic mutation set, high-sucrose sensitive: cell density < 50% of wild-type PMID:16487347
- RPL20B: null, homozygous diploid, systematic mutation set, high-sucrose sensitive: cell density < 50% of wild-type PMID:16487347
- MRP7: null, homozygous diploid, systematic mutation set, high-sucrose sensitive: cell density < 50% of wild-type PMID:16487347
- RNR4 (ribonucleotide-diphosphate reductase subunit RNR4): null, homozygous diploid, systematic mutation set, high-sucrose sensitive: cell density < 50% of wild-type PMID:16487347
- PHO85: null, homozygous diploid, systematic mutation set, high-sucrose sensitive: cell density < 50% of wild-type PMID:16487347
- ADK1: null, homozygous diploid, systematic mutation set, high-sucrose sensitive: cell density < 50% of wild-type PMID:16487347
- OAR1 (3-oxoacyl-): null, homozygous diploid, systematic mutation set, high-sucrose sensitive: cell density < 50% of wild-type PMID:16487347
- VMA4: null, homozygous diploid, systematic mutation set, high-sucrose sensitive: cell density < 50% of wild-type PMID:16487347
- MRPL32: null, homozygous diploid, systematic mutation set, high-sucrose sensitive: cell density < 50% of wild-type PMID:16487347
- RPL14A: null, homozygous diploid, systematic mutation set, high-sucrose sensitive: cell density < 50% of wild-type PMID:16487347
- NAT3: null, homozygous diploid, systematic mutation set, high-sucrose sensitive: cell density < 50% of wild-type PMID:16487347
- FUI1 (uridine permease): null, homozygous diploid, systematic mutation set, high-sucrose sensitive: cell density < 50% of wild-type PMID:16487347
- YNR065C: null, homozygous diploid, systematic mutation set, high-sucrose sensitive: cell density < 50% of wild-type PMID:16487347
- ADE57: null, homozygous diploid, systematic mutation set, high-sucrose sensitive: cell density < 50% of wild-type PMID:16487347
- ADE3: null, homozygous diploid, systematic mutation set, high-sucrose sensitive: cell density < 50% of wild-type PMID:16487347
- YOR309C: null, homozygous diploid, systematic mutation set, high-sucrose sensitive: cell density < 50% of wild-type PMID:16487347
- MRX14: null, homozygous diploid, systematic mutation set, high-sucrose sensitive: cell density < 50% of wild-type PMID:16487347
- FYV6: null, homozygous diploid, systematic mutation set, high-sucrose sensitive: cell density < 50% of wild-type PMID:16487347
- GPD1: null, classical genetics PMID:8196651; null, homozygous diploid, systematic mutation set, high-sucrose sensitive: cell density < 50% of wild-type PMID:16487347
- MDM10: null, homozygous diploid, systematic mutation set, high-sucrose sensitive: cell density < 50% of wild-type PMID:16487347
- YKL118W: null, homozygous diploid, systematic mutation set, high-sucrose sensitive: cell density < 50% of wild-type PMID:16487347
- RSC2: null, homozygous diploid, systematic mutation set, high-sucrose sensitive: cell density < 50% of wild-type PMID:16487347
- ARC1: null, homozygous diploid, systematic mutation set, high-sucrose sensitive: cell density < 50% of wild-type PMID:16487347
- VPS45: null, homozygous diploid, systematic mutation set, high-sucrose sensitive: cell density < 50% of wild-type PMID:16487347
- DEF1: null, homozygous diploid, systematic mutation set, high-sucrose sensitive: cell density < 50% of wild-type PMID:16487347
- MTC7: null, homozygous diploid, systematic mutation set, high-sucrose sensitive: cell density < 50% of wild-type PMID:16487347
- TIF3: null, homozygous diploid, systematic mutation set, high-sucrose sensitive: cell density < 50% of wild-type PMID:16487347
- MEF1: null, homozygous diploid, systematic mutation set, high-sucrose sensitive: cell density < 50% of wild-type PMID:16487347
